GO term: heme import into cell
Species: Candida albicans SC5314
Database: Gene Ontology annotations
Description: The directed movement of a heme from outside of a cell into a cell. This may occur via transport across the plasma membrane or via endocytosis.
Identifier: GO:0140420
Parent terms: is a heme transport; is a iron import into cell
Aspect: biological process
Evidence codes: IMP mutant phenotype

Genes annotated directly (3):
- FRP1 (Frp1p): acts upstream of or within, IMP PMID:36200752
- FRP2 (Frp2p): acts upstream of or within, IMP PMID:36200752
- ZCF20 (Zcf20p): acts upstream of or within, IMP PMID:36084128
